Rad21 (RAD21 cohesin complex component)
Mus musculus, TransmiR v3, ChIP-seq

Level 1: binding at a predicted promoter (329):
mmu-mir-6402, mmu-mir-5615-1, mmu-mir-497a, mmu-mir-7240, mmu-mir-12184, mmu-mir-27a, mmu-mir-3073b, mmu-mir-669a-8, mmu-mir-713, mmu-mir-6995, mmu-mir-484, mmu-mir-192, mmu-mir-330, mmu-mir-1969, mmu-mir-6388, mmu-mir-6369, mmu-mir-3971, mmu-mir-1903, mmu-mir-467a-3, mmu-mir-6909, mmu-mir-7085, mmu-mir-5100, mmu-mir-466h, mmu-mir-6516, mmu-mir-12178,
mmu-mir-6974, mmu-mir-1258, mmu-mir-7671, mmu-mir-12193, mmu-mir-7678, mmu-mir-467a-2, mmu-mir-802, mmu-mir-8103, mmu-mir-344d-1, mmu-mir-7040, mmu-mir-770, mmu-mir-23a, mmu-mir-144, mmu-mir-130b, mmu-mir-669e, mmu-mir-8113, mmu-mir-669d-2, mmu-let-7k, mmu-mir-467d, mmu-mir-669m-2, mmu-mir-301b, mmu-mir-194-2, mmu-mir-3059, mmu-mir-669b, mmu-mir-219a-2,
mmu-mir-133c, mmu-mir-9b-3, mmu-mir-6924, mmu-mir-12197, mmu-mir-12200, mmu-mir-8091, mmu-mir-12194, mmu-mir-9b-2, mmu-mir-7088, mmu-mir-669i, mmu-mir-5626, mmu-mir-686, mmu-mir-1895, mmu-mir-12196, mmu-mir-6380, mmu-mir-3089, mmu-mir-1668, mmu-mir-434, mmu-mir-7066, mmu-mir-7214, mmu-mir-12192, mmu-mir-6917, mmu-mir-5136, mmu-mir-466c-1, mmu-mir-7055,
mmu-mir-466d, mmu-mir-695, mmu-mir-698, mmu-mir-6377, mmu-mir-675, mmu-mir-1224, mmu-mir-124b, mmu-mir-6982, mmu-mir-467a-7, mmu-mir-297a-4, mmu-mir-374b, mmu-mir-1963, mmu-mir-669c, mmu-mir-3079, mmu-mir-708, mmu-mir-467a-10, mmu-mir-187, mmu-mir-3086, mmu-mir-718, mmu-mir-466p, mmu-mir-449c, mmu-mir-7216, mmu-mir-7223, mmu-mir-196b, mmu-mir-204,
mmu-mir-711, mmu-mir-297c, mmu-mir-5135, mmu-mir-12205, mmu-mir-24-2, mmu-mir-466c-2, mmu-mir-8117, mmu-mir-137, mmu-mir-467c, mmu-mir-466g, mmu-mir-190b, mmu-mir-7012, mmu-mir-669a-9, mmu-mir-1954, mmu-mir-669f, mmu-mir-135b, mmu-mir-467a-9, mmu-mir-6376, mmu-mir-136, mmu-mir-5620, mmu-mir-34a, mmu-mir-141, mmu-mir-338, mmu-mir-6769b, mmu-mir-764,
mmu-mir-8110, mmu-mir-1271, mmu-mir-7239, mmu-mir-466f-4, mmu-mir-669a-2, mmu-mir-182, mmu-mir-101c, mmu-mir-672, mmu-mir-1942, mmu-mir-7681, mmu-mir-466f-2, mmu-mir-1901, mmu-mir-12189, mmu-mir-669a-3, mmu-mir-669a-4, mmu-mir-7011, mmu-mir-5104b, mmu-mir-449b, mmu-mir-669p-2, mmu-mir-669a-5, mmu-mir-6368, mmu-mir-466c-3, mmu-mir-3088, mmu-mir-12180, mmu-mir-378c,
mmu-mir-8116, mmu-mir-142b, mmu-mir-6394, mmu-mir-12202, mmu-mir-1946b, mmu-mir-9768, mmu-mir-200c, mmu-mir-6236, mmu-mir-1945, mmu-mir-195a, mmu-mir-12188, mmu-mir-7685, mmu-mir-8111, mmu-mir-876, mmu-mir-5114, mmu-mir-6537, mmu-mir-690, mmu-mir-466i, mmu-mir-466f-1, mmu-mir-873a, mmu-mir-292b, mmu-mir-466b-3, mmu-mir-5112, mmu-mir-1932, mmu-mir-669a-7,
mmu-mir-12185, mmu-mir-6906, mmu-mir-6385, mmu-mir-203b, mmu-mir-7094-2, mmu-mir-96, mmu-mir-1264, mmu-mir-7235, mmu-mir-763, mmu-mir-196a-2, mmu-mir-466n, mmu-mir-7047, mmu-mir-3065, mmu-mir-3473c, mmu-mir-466m, mmu-mir-1970c, mmu-mir-467a-4, mmu-mir-3474, mmu-mir-12191, mmu-mir-466b-7, mmu-mir-467a-8, mmu-mir-467a-6, mmu-mir-467e, mmu-mir-6414, mmu-mir-421,
mmu-mir-8096, mmu-mir-1912, mmu-mir-6409, mmu-mir-466e, mmu-mir-466o, mmu-mir-219a-1, mmu-mir-466f-3, mmu-mir-6972, mmu-mir-759, mmu-mir-138-1, mmu-mir-1298, mmu-mir-12201, mmu-mir-7688, mmu-mir-145a, mmu-mir-432, mmu-mir-12187, mmu-mir-6360, mmu-mir-669a-6, mmu-mir-126b, mmu-mir-297a-2, mmu-mir-8120, mmu-mir-5119, mmu-mir-1906-1, mmu-mir-3100, mmu-mir-124-2,
mmu-mir-7094-1, mmu-mir-6372, mmu-mir-3063, mmu-mir-344f, mmu-mir-8115, mmu-mir-669j, mmu-mir-8105, mmu-mir-669m-1, mmu-mir-674, mmu-mir-6546, mmu-mir-762, mmu-mir-7059, mmu-mir-1970b, mmu-mir-466b-1, mmu-mir-7218, mmu-mir-1191b, mmu-mir-669l, mmu-mir-344d-2, mmu-mir-467b, mmu-mir-669o, mmu-mir-669p-1, mmu-mir-466a, mmu-mir-466b-8, mmu-mir-143, mmu-mir-669h,
mmu-mir-1941, mmu-mir-448, mmu-mir-297b, mmu-mir-3083b, mmu-mir-7220, mmu-mir-6347, mmu-mir-7025, mmu-mir-211, mmu-mir-7062, mmu-mir-3074-2, mmu-mir-483, mmu-mir-7215, mmu-mir-466l, mmu-mir-615, mmu-mir-129-1, mmu-mir-9718, mmu-mir-12186, mmu-mir-1911, mmu-mir-466b-4, mmu-mir-12199, mmu-mir-21c, mmu-mir-375, mmu-mir-297a-1, mmu-mir-669a-12, mmu-mir-1195,
mmu-mir-6367, mmu-mir-497b, mmu-mir-12203, mmu-mir-126a, mmu-mir-5103, mmu-mir-212, mmu-mir-669d, mmu-mir-467a-1, mmu-mir-297a-3, mmu-mir-7673, mmu-mir-6956, mmu-mir-6932, mmu-mir-3962, mmu-mir-466b-6, mmu-mir-592, mmu-mir-669k, mmu-mir-669a-10, mmu-mir-466b-2, mmu-mir-3552, mmu-mir-466b-5, mmu-mir-12195, mmu-mir-290b, mmu-mir-132, mmu-mir-6361, mmu-mir-218-1,
mmu-mir-342, mmu-mir-1199, mmu-mir-183, mmu-mir-125b-1, mmu-mir-92b, mmu-mir-451a, mmu-mir-6352, mmu-mir-449a, mmu-mir-12206, mmu-mir-680-2, mmu-mir-3083, mmu-mir-12198, mmu-mir-5627, mmu-mir-196a-1, mmu-mir-669n, mmu-mir-1231, mmu-mir-7689, mmu-mir-669a-1, mmu-mir-138-2, mmu-mir-9-2, mmu-mir-8109, mmu-mir-5126, mmu-mir-669a-11, mmu-mir-6416, mmu-mir-8099-1,
mmu-mir-669g, mmu-mir-467a-5, mmu-mir-7080, mmu-mir-1928

Level 2: binding at a promoter supported by high-throughput data (531):
mmu-mir-125b-2, mmu-mir-7237, mmu-mir-6929, mmu-mir-181d, mmu-mir-7005, mmu-mir-1892, mmu-mir-7660, mmu-mir-1960, mmu-mir-7665, mmu-mir-6907, mmu-mir-5101, mmu-mir-3095, mmu-mir-3473e, mmu-mir-1929, mmu-mir-23b, mmu-mir-7015, mmu-mir-1843a, mmu-mir-1968, mmu-mir-6977, mmu-mir-5124a, mmu-mir-103-1, mmu-mir-3618, mmu-mir-7067, mmu-mir-6922, mmu-mir-7092,
mmu-mir-26a-1, mmu-mir-142a, mmu-mir-7075, mmu-mir-7647, mmu-mir-6976, mmu-mir-7071, mmu-mir-671, mmu-mir-223, mmu-mir-3058, mmu-mir-1949, mmu-mir-7033, mmu-mir-21b, mmu-mir-688, mmu-mir-7663, mmu-mir-326, mmu-mir-148a, mmu-mir-1192, mmu-mir-504, mmu-mir-93, mmu-mir-5624, mmu-mir-3572, mmu-mir-3960, mmu-mir-3082, mmu-mir-8114, mmu-mir-7118,
mmu-mir-185, mmu-mir-5128, mmu-mir-98, mmu-mir-5106, mmu-mir-6913, mmu-mir-8118, mmu-mir-346, mmu-mir-3092, mmu-mir-532, mmu-mir-551b, mmu-mir-6936, mmu-mir-5622, mmu-mir-692-2, mmu-mir-3057, mmu-mir-29c, mmu-mir-7056, mmu-mir-344i, mmu-mir-6935, mmu-mir-717, mmu-mir-6943, mmu-mir-7023, mmu-mir-7683, mmu-mir-5625, mmu-mir-1950, mmu-mir-34c,
mmu-mir-101a, mmu-mir-6947, mmu-mir-6407, mmu-mir-3061, mmu-mir-6387, mmu-mir-7035, mmu-mir-6900, mmu-mir-6963, mmu-mir-29b-1, mmu-mir-6999, mmu-mir-7084, mmu-mir-7008, mmu-mir-6970, mmu-mir-7037, mmu-mir-6958, mmu-mir-92a-1, mmu-mir-26a-2, mmu-mir-219b, mmu-mir-7002, mmu-mir-1191a, mmu-mir-8106, mmu-mir-8098, mmu-mir-17, mmu-mir-128-1, mmu-mir-6967-1,
mmu-mir-6942, mmu-mir-7017, mmu-mir-2139, mmu-mir-3084-2, mmu-mir-365-1, mmu-mir-3099, mmu-mir-383, mmu-mir-7048, mmu-mir-7013, mmu-mir-8092, mmu-mir-7117, mmu-mir-7068, mmu-mir-6392, mmu-mir-6966, mmu-mir-33, mmu-mir-3075, mmu-mir-701, mmu-mir-874, mmu-mir-7669, mmu-mir-681, mmu-mir-6930, mmu-mir-6994, mmu-mir-151, mmu-mir-107, mmu-mir-7243,
mmu-mir-21a, mmu-let-7c-2, mmu-mir-1291, mmu-mir-5046, mmu-mir-320, mmu-mir-3060, mmu-mir-7661, mmu-mir-8104, mmu-mir-6933, mmu-mir-6374, mmu-mir-6955, mmu-mir-6992, mmu-mir-7041, mmu-mir-6941, mmu-mir-1966, mmu-mir-6938, mmu-mir-3067, mmu-mir-5617, mmu-mir-30d, mmu-mir-8102, mmu-mir-7687, mmu-mir-6539, mmu-mir-1962, mmu-mir-32, mmu-mir-7079,
mmu-mir-6908, mmu-mir-6953, mmu-mir-6964, mmu-mir-7676-2, mmu-mir-1983, mmu-mir-1306, mmu-mir-6997, mmu-mir-149, mmu-mir-7083, mmu-mir-486a, mmu-mir-100, mmu-mir-8097, mmu-mir-491, mmu-mir-1839, mmu-mir-6353, mmu-mir-6944, mmu-mir-6998, mmu-mir-1249, mmu-mir-1896, mmu-mir-7034, mmu-mir-3569, mmu-mir-1936, mmu-mir-6965, mmu-mir-7115, mmu-mir-6911,
mmu-mir-6345, mmu-mir-139, mmu-mir-6920, mmu-mir-3101, mmu-mir-7060, mmu-mir-5621, mmu-mir-301a, mmu-mir-7224, mmu-mir-7672, mmu-mir-1894, mmu-mir-1247, mmu-let-7f-1, mmu-mir-1893, mmu-mir-6967-2, mmu-mir-7670, mmu-mir-30c-1, mmu-mir-7226, mmu-mir-7039, mmu-mir-7089, mmu-mir-6987, mmu-mir-26b, mmu-mir-6538, mmu-mir-8094, mmu-mir-181b-1, mmu-mir-5116,
mmu-mir-7046, mmu-mir-6335, mmu-mir-425, mmu-mir-3473g, mmu-mir-378a, mmu-mir-6954, mmu-mir-31, mmu-mir-7031, mmu-mir-324, mmu-mir-7662, mmu-mir-193a, mmu-mir-7666, mmu-mir-1843b, mmu-mir-7065, mmu-mir-5104, mmu-mir-1902, mmu-mir-721, mmu-mir-7658, mmu-mir-697, mmu-mir-8101, mmu-mir-3098, mmu-mir-1943, mmu-mir-5619, mmu-mir-3113, mmu-mir-5123,
mmu-mir-744, mmu-mir-7000, mmu-mir-7212, mmu-mir-25, mmu-mir-7069, mmu-mir-9-3, mmu-mir-3062, mmu-mir-761, mmu-mir-7231, mmu-mir-6986, mmu-mir-7119, mmu-mir-16-2, mmu-mir-7053, mmu-mir-5098, mmu-mir-24-1, mmu-mir-6903, mmu-let-7c-1, mmu-mir-455, mmu-mir-3102, mmu-mir-30a, mmu-mir-7682, mmu-mir-7116, mmu-mir-6993, mmu-mir-7003, mmu-mir-155,
mmu-mir-18a, mmu-mir-6359, mmu-mir-6901, mmu-mir-203, mmu-mir-5133, mmu-mir-3069, mmu-mir-3068, mmu-mir-7213, mmu-mir-6399, mmu-mir-6405, mmu-mir-3097, mmu-mir-6983, mmu-mir-106b, mmu-mir-152, mmu-mir-210, mmu-mir-15b, mmu-mir-6931, mmu-mir-7078, mmu-mir-27b, mmu-mir-8112, mmu-mir-7654, mmu-mir-6960, mmu-mir-7001, mmu-mir-6925, mmu-mir-7225,
mmu-mir-7652, mmu-mir-5125, mmu-mir-146b, mmu-mir-6961, mmu-mir-5132, mmu-mir-6948, mmu-mir-3109, mmu-mir-29a, mmu-mir-8100, mmu-mir-1957a, mmu-mir-3473d, mmu-mir-7648, mmu-mir-331, mmu-mir-6990, mmu-mir-7238, mmu-mir-1955, mmu-mir-7049, mmu-mir-3104, mmu-mir-7019, mmu-mir-7578, mmu-mir-362, mmu-mir-7020, mmu-mir-1947, mmu-mir-6418, mmu-mir-30c-2,
mmu-mir-5134, mmu-mir-6946, mmu-let-7i, mmu-mir-28a, mmu-mir-7077, mmu-mir-6945, mmu-mir-5710, mmu-let-7d, mmu-mir-5709, mmu-mir-3620, mmu-mir-3535, mmu-mir-7656, mmu-mir-343, mmu-mir-6985, mmu-mir-7091, mmu-mir-693, mmu-mir-6919, mmu-mir-7029, mmu-mir-8108, mmu-mir-7651, mmu-mir-6912, mmu-mir-707, mmu-mir-7021, mmu-mir-709, mmu-mir-3064,
mmu-mir-704, mmu-mir-6927, mmu-mir-719, mmu-mir-3077, mmu-mir-340, mmu-mir-8090, mmu-mir-3091, mmu-mir-7649, mmu-mir-7026, mmu-mir-6902, mmu-mir-6897, mmu-mir-181c, mmu-mir-1933, mmu-mir-7675, mmu-mir-7664, mmu-mir-7082, mmu-mir-5121, mmu-mir-15a, mmu-mir-193b, mmu-mir-29b-2, mmu-mir-8119, mmu-mir-1b, mmu-mir-1190, mmu-mir-335, mmu-mir-19b-1,
mmu-mir-191, mmu-mir-135a-1, mmu-mir-7057, mmu-mir-687, mmu-mir-6988, mmu-mir-6979, mmu-mir-6928, mmu-mir-6968, mmu-mir-694, mmu-mir-6898, mmu-mir-146a, mmu-mir-6915, mmu-mir-3112, mmu-mir-3084-1, mmu-mir-486b, mmu-mir-19a, mmu-mir-7052, mmu-mir-1958, mmu-mir-5130, mmu-mir-423, mmu-mir-5616, mmu-mir-6921, mmu-mir-7655, mmu-mir-760, mmu-mir-3087,
mmu-mir-6962, mmu-mir-879, mmu-mir-7073, mmu-mir-34b, mmu-mir-7032, mmu-mir-6939, mmu-mir-7016, mmu-mir-700, mmu-mir-7006, mmu-mir-7087, mmu-mir-505, mmu-mir-6403, mmu-mir-148b, mmu-mir-6916, mmu-mir-1938, mmu-mir-6541, mmu-mir-5129, mmu-mir-1931, mmu-mir-6371, mmu-mir-8095, mmu-mir-1964, mmu-mir-7061, mmu-mir-7081, mmu-mir-7009, mmu-mir-1898,
mmu-mir-6971, mmu-mir-877, mmu-mir-20a, mmu-mir-7063, mmu-mir-186, mmu-mir-181a-1, mmu-mir-6926, mmu-mir-546, mmu-mir-5623, mmu-mir-345, mmu-mir-8107, mmu-mir-7667, mmu-mir-7018, mmu-mir-99a, mmu-mir-7086, mmu-mir-7677, mmu-mir-6984, mmu-mir-130a, mmu-mir-9769, mmu-mir-6959, mmu-mir-500, mmu-mir-7028, mmu-let-7a-2, mmu-mir-6952, mmu-mir-7044,
mmu-mir-16-1, mmu-mir-5107, mmu-mir-6384, mmu-mir-147, mmu-mir-7058, mmu-mir-706, mmu-mir-6910, mmu-mir-7054, mmu-mir-705, mmu-mir-3081, mmu-mir-207, mmu-let-7g, mmu-mir-3103, mmu-mir-6951, mmu-mir-1981, mmu-mir-7659, mmu-mir-103-2, mmu-mir-101b, mmu-mir-7227, mmu-mir-7676-1, mmu-mir-7070, mmu-mir-188, mmu-mir-677, mmu-mir-7674, mmu-mir-7074,
mmu-mir-7051, mmu-mir-22, mmu-mir-6899, mmu-mir-5113, mmu-mir-6989, mmu-mir-598, mmu-let-7a-1, mmu-mir-219c, mmu-mir-6934, mmu-mir-664, mmu-mir-2861, mmu-mir-6991, mmu-mir-8093, mmu-mir-501, mmu-mir-702, mmu-mir-7004, mmu-mir-1951, mmu-mir-1982, mmu-let-7b, mmu-let-7f-2, mmu-mir-153, mmu-mir-6904, mmu-mir-6391, mmu-mir-1934, mmu-mir-6975,
mmu-mir-339, mmu-mir-6973b, mmu-mir-7050, mmu-mir-1927, mmu-mir-5131, mmu-mir-691, mmu-mir-221, mmu-mir-10b, mmu-mir-140, mmu-mir-5618, mmu-mir-6896, mmu-mir-3473f, mmu-mir-7a-1, mmu-mir-692-1, mmu-mir-6957, mmu-mir-3066, mmu-mir-7036b, mmu-mir-7236, mmu-mir-350, mmu-mir-7022, mmu-mir-678, mmu-mir-7657, mmu-mir-7064, mmu-mir-6914, mmu-mir-1907,
mmu-mir-1948, mmu-mir-6996, mmu-mir-124-3, mmu-mir-30e, mmu-mir-7024, mmu-mir-6940, mmu-mir-1967, mmu-mir-5122, mmu-mir-222, mmu-mir-7650, mmu-mir-1930, mmu-mir-6400, mmu-mir-1956, mmu-mir-7042, mmu-mir-7038, mmu-mir-574, mmu-mir-3106, mmu-mir-3108, mmu-mir-3076, mmu-mir-7653, mmu-mir-489, mmu-mir-3094, mmu-mir-6950, mmu-mir-7090, mmu-mir-7030,
mmu-mir-653, mmu-mir-7219, mmu-mir-218-2, mmu-mir-6241, mmu-mir-6905, mmu-mir-6937
